PD086311
Homo sapiens, Probes & Drugs

Targets (6):
- ADRA1A (adrenoceptor alpha 1A): biochemical pActivity 5.08
- ADRA1B (adrenoceptor alpha 1B): biochemical pActivity 5.08
- ADRA1D (adrenoceptor alpha 1D): biochemical pActivity 5.08
- ADRA2A (adrenoceptor alpha 2A): biochemical pActivity 5.04
- ADRA2B (adrenoceptor alpha 2B): biochemical pActivity 7.96
- ADRA2C (adrenoceptor alpha 2C): biochemical pActivity 7.96
